Unfavorable prognostic genes in Lung Squamous Cell Carcinoma (validation)
Homo sapiens, Human Protein Atlas

Genes (81):
- ABLIM2 (actin binding LIM protein family member 2): (potential, p 1.25e-4)
- ACOX3 (acyl-CoA oxidase 3, pristanoyl): (potential, p 5.03e-4)
- ANO1 (anoctamin 1): (potential, p 8.69e-5)
- ANO6 (anoctamin 6): (potential, p 5.93e-4)
- ANXA8 (annexin A8): (potential, p 1.72e-4)
- ANXA8L1 (annexin A8 like 1): (potential, p 2.15e-5)
- AOC3 (amine oxidase copper containing 3): (potential, p 2.55e-5)
- BDKRB1 (bradykinin receptor B1): (potential, p 5.94e-4)
- C4B (complement C4B (Chido/Rodgers blood group)): (potential, p 7.93e-4)
- CA2 (carbonic anhydrase 2): (potential, p 2.34e-4)
- CAP1 (cyclase associated actin cytoskeleton regulatory protein 1): (potential, p 2.94e-5)
- CAPN2 (calpain 2): (potential, p 3.70e-4)
- CISD1 (CDGSH iron sulfur domain 1): (potential, p 8.01e-4)
- CLDN23 (claudin 23): (potential, p 3.63e-4)
- CXXC5 (CXXC finger protein 5): (potential, p 1.08e-5)
- DPYD (dihydropyrimidine dehydrogenase): (potential, p 1.27e-4)
- DSE (dermatan sulfate epimerase): (potential, p 3.94e-4)
- DSTN (destrin, actin depolymerizing factor): (potential, p 9.17e-4)
- ENPEP (glutamyl aminopeptidase): (potential, p 2.87e-4)
- FADS3 (fatty acid desaturase 3): (potential, p 1.21e-4)
- FBLIM1 (filamin binding LIM protein 1): (potential, p 2.72e-4)
- FBXL17 (F-box and leucine rich repeat protein 17): (potential, p 3.27e-4)
- FBXO32 (F-box protein 32): (potential, p 1.20e-4)
- FHL2 (four and a half LIM domains 2): (potential, p 1.90e-4)
- FOXL1 (forkhead box L1): (potential, p 2.41e-4)
- GNG12 (G protein subunit gamma 12): (potential, p 2.19e-5)
- GPR153 (G protein-coupled receptor 153): (potential, p 1.18e-4)
- HSD17B2 (hydroxysteroid 17-beta dehydrogenase 2): (potential, p 6.21e-4)
- IDS (iduronate 2-sulfatase): (potential, p 6.48e-4)
- IER5 (immediate early response 5): (validated, p 2.12e-5)
- IGFL1 (IGF like family member 1): (potential, p 3.74e-4)
- IGHV1-3 (immunoglobulin heavy variable 1-3): (potential, p 5.59e-5)
- IGHV3-66 (immunoglobulin heavy variable 3-66): (potential, p 7.84e-4)
- IL1A (interleukin 1 alpha): (potential, p 4.60e-4)
- IL4R (interleukin 4 receptor): (potential, p 3.26e-4)
- INPP4B (inositol polyphosphate-4-phosphatase type II B): (potential, p 1.40e-5)
- ITGB3 (integrin subunit beta 3): (potential, p 8.56e-4)
- JKAMP (JNK1/MAPK8 associated membrane protein): (potential, p 6.32e-4)
- KIAA1755 (KIAA1755): (potential, p 4.25e-4)
- LAMC2 (laminin subunit gamma 2): (potential, p 4.73e-6)
- LCN2 (lipocalin 2): (potential, p 6.82e-4)
- LIMS3 (LIM zinc finger domain containing 3): (potential, p 3.98e-4)
- LRMDA (leucine rich melanocyte differentiation associated): (potential, p 9.68e-5)
- MCUB (mitochondrial calcium uniporter dominant negative subunit beta): (potential, p 2.61e-4)
- NFASC (neurofascin): (potential, p 8.68e-4)
- NMT2 (N-myristoyltransferase 2): (potential, p 8.50e-4)
- NPC2 (NPC intracellular cholesterol transporter 2): (potential, p 2.55e-4)
- PANK2 (pantothenate kinase 2): (potential, p 9.70e-4)
- PLN (phospholamban): (potential, p 7.75e-5)
- POPDC3 (popeye domain cAMP effector 3): (potential, p 2.81e-4)
- PPP1R18 (protein phosphatase 1 regulatory subunit 18): (potential, p 6.12e-4)
- PRNP (prion protein (Kanno blood group)): (potential, p 2.81e-4)
- PRRG1 (proline rich and Gla domain 1): (potential, p 6.27e-4)
- PSAP (prosaposin): (potential, p 9.02e-4)
- RASGRF1 (Ras protein specific guanine nucleotide releasing factor 1): (potential, p 4.79e-4)
- RBMS1 (RNA binding motif single stranded interacting protein 1): (potential, p 8.39e-4)
- REEP5 (receptor accessory protein 5): (potential, p 1.36e-5)
- RGL2 (ral guanine nucleotide dissociation stimulator like 2): (validated, p 6.98e-5)
- S100A13 (S100 calcium binding protein A13): (potential, p 5.10e-4)
- S100A14 (S100 calcium binding protein A14): (potential, p 2.61e-4)
- S100A2 (S100 calcium binding protein A2): (potential, p 5.64e-4)
- S100A9 (S100 calcium binding protein A9): (potential, p 2.89e-4)
- SACK1A (scaffolding CK1 anchoring protein A): (potential, p 3.44e-5)
- SEC14L2 (SEC14 like lipid binding 2): (potential, p 4.12e-5)
- SERINC2 (serine incorporator 2): (potential, p 1.17e-4)
- SERINC3 (serine incorporator 3): (potential, p 3.71e-4)
- SERPINA5 (serpin family A member 5): (potential, p 6.58e-5)
- SERPINB6 (serpin family B member 6): (potential, p 3.13e-4)
- SERPINE1 (serpin family E member 1): (validated, p 4.14e-5)
- SHROOM1 (shroom family member 1): (potential, p 4.82e-4)
- SKAP2 (src kinase associated phosphoprotein 2): (potential, p 4.22e-4)
- SLC24A3 (solute carrier family 24 member 3): (validated, p 1.97e-4)
- SRI (sorcin): (potential, p 6.67e-4)
- TAGLN2 (transgelin 2): (potential, p 7.92e-5)
- TIPE3 (TNF alpha induced protein 8 like 3): (potential, p 6.05e-4)
- TMED7-TICAM2 (TMED7-TICAM2 readthrough): (potential, p 8.51e-5)
- TMEM45A (transmembrane protein 45A): (potential, p 4.69e-4)
- TMIGD3 (transmembrane and immunoglobulin domain containing 3): (potential, p 1.99e-4)
- TNFRSF1A (TNF receptor superfamily member 1A): (potential, p 7.43e-4)
- TRIM47 (tripartite motif containing 47): (potential, p 9.28e-4)
- UPP1 (uridine phosphorylase 1): (potential, p 5.10e-4)
